GO term: transport across blood-brain barrier
Species: Canis lupus familiaris
Database: Gene Ontology annotations
Description: The directed movement of substances (e.g. macromolecules, small molecules, ions) through the blood-brain barrier.
Identifier: GO:0150104
Synonyms: transport across BBB; transport across blood brain barrier
Parent terms: is a vascular transport
Child terms with annotated genes: lipid transport across blood-brain barrier (2); xenobiotic transport across blood-brain barrier (2)
Aspect: biological process
Evidence codes: IEA electronic annotation

Genes annotated directly: involved in, IEA (6):
- FLVCR2 (FLVCR heme transporter 2)
- SLC16A2 (solute carrier family 16 member 2)
- SLC1A2 (solute carrier family 1 member 2)
- SLC1A3 (solute carrier family 1 member 3)
- SLC1A6 (solute carrier family 1 member 6)
- SLC1A7 (solute carrier family 1 member 7)

Further genes annotated to more specific terms (4):
- ABCB1 (ATP binding cassette subfamily B member 1)
- ABCC1 (ATP binding cassette subfamily C member 1)
- CD36 (CD36 molecule)
- MFSD2A (MFSD2 lysolipid transporter A, lysophospholipid)
